# HAND2

Organism: Homo sapiens
Source: Harmonizome dataset JASPAR Predicted Human Transcription Factor Targets 2025
Set type: transcription factor
Association: target gene-transcription factor associations predicted using known transcription factor binding site motifs
Measurement: association by computational motif search

heart and neural crest derivatives expressed 2. The protein encoded by this gene belongs to the basic helix-loop-helix family of transcription factors. This gene product is one of two closely related family members, the HAND proteins, which are asymmetrically expressed in the developing ventricular chambers and play an essential role in cardiac morphogenesis. Working in a complementary fashion, they function in the formation of the right ventricle and aortic arch arteries, implicating them as mediators of congenital heart disease. In addition, this transcription factor plays an important role in limb and branchial arch development. [provided by RefSeq, Jul 2008] (NCBI Entrez Gene Database, 9464)

Genes (2500):
CSF2RA, H4C15, PPAN-P2RY11, SMIM24, TBPL2, HAPLN4, SPAM1, TSPYL2, PRR20E, ERBB3, OPN1MW3, VPS37C, CANT1, DOK7, LLGL1, GGT5, FNTA, OPA3, IQUB, TACR2, LY75-CD302, P2RY8, CALHM1, GHSR, PRSS56,
FBXL15, H1-0, GPR4, PRKD2, ZNF547, POLR1D, GNG14, SH2D3C, H3C7, LRRC55, TMIGD2, RAB3GAP2, DNAJC5, SIRT7, KRTAP10-6, GALP, COX17, PGAP1, HCAR2, OR13J1, KRTAP16-1, GMIP, MAGEA2B, TREM2, TTR,
ZNF133, OR3A3, FAM110A, BRIP1, PRMT2, ITPA, SLC48A1, LINC02762, ALDH3B1, HHIPL2, SLC9A8, NAT8, MPZ, LACTBL1, DSC3, COLEC12, THSD7B, LRP5, NANOS3, LAMA4, ICAM3, CEACAM5, CNRIP1, ZNF212, RHOD,
SLC38A1, KRTAP5-11, TINAGL1, TRIM10, ZNF117, ACHE, UNC13D, PDCD1, ASMT, SEPTIN3, ANKRD35, ACTL10, KRTAP12-2, FMNL3, SUN1, DUT-AS1, SSR4, C1QTNF9B, HCAR3, HDAC11, TRIM25, MYH3, PKN1, PGAM4, MAPRE2,
SERINC2, SRRM4, HSCB, AP3S2, MLF2, MOGAT3, KRTAP10-2, POLR2J3, FAM20C, MAFK, FIBCD1, LIAT1, TSPAN32, GOLT1A, PTPRU, LY9, SERPIND1, PPY, LIMD1, NR1H4, OR8B4, LRTM2, TPM3, CACNA1A, IRF9,
MMACHC, INKA2, ZNF138, KRTAP10-3, KRTAP10-1, KRTAP10-5, GPR152, CXCR4, CABP4, E2F6, FUOM, GRIN2D, ZNF761, CAV3, RORA, GNPDA1, TAGLN2, TMSB15C, SLC30A2, CHST2, SLC35G3, MRPS22, ZNF763, ERV3-1, STARD5,
LILRA6, C1QTNF5, OXER1, ZNF579, USP6, ACSS2, PDCL, TTLL10, MRPL40, LGALS7B, SP8, TELO2, SCN4A, ODF1, MKRN3, STX4, NR3C1, H2BC4, UACA, AJAP1, POTEB3, ZNF45, ATP6V0C, ARHGEF40, ZC3H12B,
GNA12, VSIG10L, RCN3, CYP4F11, SOAT2, PHOX2A, ZNF764, KLF18, RRP7A, KRTAP12-1, PDGFRL, GPSM1, WHR1, UPK2, UVSSA, SLPI, IQCN, RGL4, THEM5, ARL17B, NTN5, SYT8, BPIFB1, IL9R, CAPN8,
TRAPPC11, SNRPB2, ENG, RWDD4, TBC1D3G, SH2D1B, SYF2, ZNF831, ZBED2, PPL, NKPD1, UMODL1, GPR151, KLK1, OR7G3, BTBD17, PRPF38B, ST20-MTHFS, PRSS3, TMEM45B, ZFP92, PRSS57, SLC17A3, APBA3, NPY4R2,
TBC1D3I, VWA7, ST8SIA1, PKMYT1, PCDHA6, RRAGB, OR6K6, LDLRAD1, VSTM5, ZNF274, FUT7, CEP164, LIF, GAL3ST3, AZIN2, EPX, GALNT18, ACADS, NDUFB9, DCLRE1B, THRSP, ZNF208, SP140, IL9, TATDN1,
TOX4, MIPEP, CENPS-CORT, PTRH2, TTBK1, CYP3A43, OR13C9, PRB2, MTMR9, PDZK1IP1, CHEK2, HRNR, NSD1, ZP4, CLN5, OGG1, ZBTB42, ATP6V1B1, RNF186, DDC, TAAR2, SULT1C4, KLHL38, ZNF425, ZNF398,
SSH1, KDELR1, KCNH6, KDELR3, TNF, RNF39, RELA, DPEP3, TMEM59, ADSS2, SLC38A5, HERC4, IL2RB, CNFN, HGS, SEMA6C, TUBA3D, ING3, RSL24D1, STPG1, ALDOC, SMIM29, PYY, TMEM178B, ABCB6,
MIA3, F2R, MRPL23, AKR1C1, SLC6A1, RNF11, MOSPD3, MED26, CAPN6, CCDC187, CREG2, CRYBB1, KLHL1, TNFRSF9, ARFGAP3, SDCBP2, NECTIN4, OR5P2, ANKRD18B, PDZD9, SPATA31A3, GJD3, KRTAP11-1, MARK2, TRAPPC13,
CERCAM, BFSP2, NPPC, REXO2, TBX4, OR10K2, GPR83, NECTIN1, ELAPOR1, SHLD3, OR7G1, FAM25G, EPN2, DGAT2, TEX35, MMP14, HSD17B10, LPP, SHISA7, HEXA, PLEKHG2, TAS2R38, PRKCD, PHETA2, H2AC11,
KRT31, LGALS16, PPP1R14D, KRTAP19-2, FUT6, FHIT, TTF2, HNRNPH2, C1QB, NFAM1, CLDN5, SLAMF9, IFNL3, MUS81, OLFML2A, ZNF260, OR4C3, PDE4C, AGA-DT, SLC39A13-AS1, HMG20A, ISY1-RAB43, LILRB5, TEX261, ATP5ME,
B3GLCT, KLHL29, MCM6, ARHGEF1, KLF11, BBS7, SRPRB, MMP12, CHIT1, SPPL2A, PEDS1, ARK2C, MTCH2, ADAM11, LRP8, LZTR1, PRSS58, ZNF30, GALR3, CHD6, ADGRG5, PGPEP1, NT5C1A, COL11A2, TFCP2L1,
IRX5, KRTAP5-7, ZC4H2, CSNK2A2, TSHZ3, CADM4, AQP2, SYTL4, FANCF, CCDC200, ECH1, DDX53, UBAP1, SLC25A34, GOLGA6A, APOE, LCN12, JTB, CREB3L3, MAN2C1, SRPRA, LACRT, DKKL1, SMYD5, RTN4,
LRIF1, KRTAP26-1, IGSF8, KLK10, TMBIM6, ZNFX1, TMPRSS13, NUDCD1, MAGEA3, ARID3C, ENY2, ZNF574, OPLAH, DLST, UCMA, SAXO4, CT45A8, TMEM210, POLM, MPG, BIRC5, MACF1, CCIN, SLC38A3, VPREB3,
RAB43, STOML2, RCAN1, OR51A4, PRAMEF26, MMP1, IL31, SNX15, VPS51, POLR1A, ATAD3B, CATSPERH, GABRR1, ESYT3, CCDC152, FTCD, CELA2A, CDADC1, PLA2G2D, IFFO2, TSR2, CCL11, F2RL3, TAGLN3, EIF1AY,
INSIG1, RUNDC3A, LIPC, FDX2, XAB2, OR56A5, LITAF, ZBTB47, FGF21, PDE1A, NLRP2B, RBCK1, CPEB4, KCTD11, FSD1L, CAPZA1, TEX19, MAP2K3, MAGED4, SLC9A7, GM2A, FBXL19, TPSG1, ADORA3, ZNF648,
LOXL4, AKIP1, FOLR2, LRRC14B, CELF3, OSTC, SFT2D1, OR2T5, DENND2B, ANKRD40CL, CCDC73, SMOX, UBE2Z, AIFM2, ZC3HAV1, GSTZ1, THOP1, BLVRA, GRM7, BTBD19, OR10Q1, IL17RC, DNMT3L, HEMK1, GLI4,
TRIM31, LYAR, KRT33A, CTAGE8, TBXA2R, DENND4B, DUSP28, FICD, PDCD5, OR51F1, SYS1, NUP62CL, TUBG1, BMP5, S100A5, PRSS36, CA14, TGFB3, OR4C5, ADCK5, RTCB, THSD7A, STON1-GTF2A1L, COASY, KRT81,
SPI1, PNLIPRP1, DNAAF6, INMT, CREB3L2, AQP6, EDN3, OR6P1, SBDS, CSF2RB, RGPD5, INPP5J, KCNK18, DHRS7, OR51T1, OR13C2, ASB10, PSMC1, FSIP1, SLAMF1, FGFBP3, SPC24, IL27, INPP1, ZNF541,
ZBTB3, ICAM5, GYPC, TRIM15, FPR3, CDX4, OR52E2, TENT4B, SPATA31F3, EFCC1, CEP192, NXT1, PGF, ZNF835, AMT, TRMT10A, PLSCR4, LMBR1, MTTP, STK39, GIPC1, TOGARAM1, RIPOR2, SPATA46, CIMIP2A,
SIGMAR1, SMYD3, ZNF562, CFAP53, CNOT6L, FST, SUSD6, GUCY2C, BBIP1, GLIPR1L1, FMO5, SAMM50, TBX18, CDH9, RBM47, CIMAP1D, HERC1, CNOT4, CARD9, CIAO1, FOCAD, RASIP1, ATP1A4, KIF25, MAL2,
IL3, TLR3, OR52E4, GNGT1, OBI1, INSYN2A, EAF1, GFY, DDRGK1, SCARF1, LIN7A, AQP7, NDUFA12, CCNH, CLCN1, CD68, NAGS, UCP1, ATPAF2, RAB18, ELF5, CDK5RAP2, CPNE1, GAS2, USP48,
CC2D1A, RMC1, BRME1, FAM236A, OR8U3, TRIM4, SIGLEC10, DCTN6, PRR23A, NEDD1, KIAA2013, PRKACB, CENPE, ADCYAP1, TDRD1, ZNF559, STK4, OR13C5, OR13C3, BRMS1L, NUGGC, DGCR6L, MYMK, HNRNPA1L3, PEX12,
OR52E6, CRYBA1, AQP12B, MTPAP, ENOX1, MECOM, MRPS27, TTC34, SPDYE2B, KIF19, NOP9, C1R, CYTL1, FAM131B, EMC10, SRSF5, SPDYE1, SPDYE2, SECTM1, C1QTNF4, TMEM117, PHB1, LINC02560, ERLN, GCGR,
TMPPE, NCR1, OTOP3, CDH17, DCP2, MRPL17, FADD, ENTPD3, SPATA31E1, TOMM40, ACSF2, TMEM132A, TBC1D21, SLC27A3, AK1, CROCC2, BOD1, ZNF737, NAT16, EPN3, DMRTC2, SHISA3, MMRN2, GRM2, MYL3,
SPACA5, FAM89B, RAB21, PMFBP1, BATF, FFAR4, CCDC69, PDLIM2, PGAM2, NUP54, HEATR6, OR2A4, WSCD1, SLC25A15, PRKCB, KCNAB2, CREB3L1, GLI3, TACR1, LY6D, TMPRSS5, NIPSNAP2, PABIR2, NEMP1, CFAP73,
SLC67A1, CCDC71, GABBR1, MRGPRD, USP17L3, FCRL3, ENO2, SYNPO, CGB5, NDNF, PF4, SLC25A51, PDGFRB, TBCA, ITLN2, USP32, TMEM86B, SYTL1, OR10G2, DCST2, LTBR, SLC10A3, ATP1A3, GPT2, SBF1,
TJP3, ABHD14A, OR13C4, FGFR2, ZNF184, UGT1A4, ROBO3, AKAP13, LAX1, TNFSF12-TNFSF13, CPNE6, ARL5A, PTGDR2, MAG, STK24, OR6S1, C5, GTF2E2, PACSIN3, LTK, EMILIN2, PPP2R2B, TPRG1L, ZNF197, DEPP1,
TIMM44, LGALS9C, SPEF1, XG, CST5, FGF10, KIF18B, MAP2K7, SMIM3, SLCO1B1, RDH11, TRAM2, SIGLEC1, FAM90A1, TCF7L2, GPR52, GPR55, ASB15, FMNL2, IFT20, MAGEB4, CTU1, SLAMF8, BDKRB1, CLEC20A,
GUCA1ANB-GUCA1A, CTSZ, PDHX, IL17F, PRAMEF1, DNALI1, VEGFD, IDI1, PEAK1, WDR37, SLC17A9, CHIC2, KCNH8, STYXL1, PDZD8, SFRP1, KLK15, NR4A3, KLF10, CNTN4, ADAP2, TEFM, ATG4C, GPR26, DACH1,
NXPH4, LMAN2, KRTAP10-12, KRTAP10-11, LURAP1, TCF23, CDC37, KCTD17, DCTN1, TM2D1, GALNT10, ZNF563, SUSD3, COLEC11, PLPPR3, PLBD1, VCP, NDUFAB1, PRDM6, BORCS6, ZNF875, MRPL14, SERPINA3, BAIAP2L1, PCDHGB4,
ZNF385B, GSX1, DNASE1L2, CLIP3, NAA35, TMED7-TICAM2, SH3D19, TUBA4B, VDAC2, SLURP2, SMIM38, CHST6, TMEM165, DEFA3, CHRNA5, DYNLL2, LCN9, EVX1, ELOF1, HS3ST4, ACVR2B, SCGB1A1, GH1, TESK2, NCAPG,
SLC8A2, IQSEC3, SPAG8, FAM110D, DNAJA4, WWC3, CAMK1D, CCDC142, SPOCK3, NAPSA, DPF3, SNRPF, ZDHHC16, MAGEB2, TMEM18, CDK3, SYT12, ARMCX5-GPRASP2, VIRMA, TSPYL1, YWHAE, COPS3, ADAM9, PTF1A, TM2D2,
EXOSC1, RHBDF1, AKAP8L, LRIG3, DIO3, FN1, MKX, CARD16, ARHGDIG, USH1C, CHRD, LCTL, PRRT2, TAS1R3, FCMR, NOSTRIN, NBPF10, HBG1, TLE7, ZUP1, SRD5A2, SCUBE2, SLC4A8, HOXD1, GANC,
PDCD11, MT1G, SPATA6L, RNF4, PJA2, FA2H, POGLUT1, ERLEC1, RNF7, OR52E8, LARGE2, GOLGA8K, WDR70, ANGPTL2, BSX, NCF4, ALK, CHORDC1, AMZ1, SOCS4, CEND1, GOLGA6L6, TEX10, TTC16, TMEM61,
PCYT2, PDE2A, TBC1D10B, HIF3A, CLIC5, KRTAP24-1, LGALS3BP, KRT19, SNN, TOPAZ1, ACSM3, SGMS1, MSRB3, PIKFYVE, MPO, B3GNT7, ADAT1, AFMID, STRA8, SLC39A4, CLEC11A, PAX4, LUC7L2, TREX1, GOLGA6L1,
BHLHA9, CSF1, FAM241B, GOLGA6L26, GJC3, DPH1, CEL, LENEP, CCL13, CDH15, HOXD3, RGS16, NUP98, SLC24A3, LIMS2, TFAM, CACNA2D4, ANGPTL6, CEACAM21, CD37, RPP21, DERL1, DAAM2, GPR108, TRPV3,
ANKRD10, ZMAT4, SRL, CCDC17, CBLN4, L1TD1, CS, PILRA, CCND1, NCDN, MESD, OGA, PLPP1, CCN4, FMC1-LUC7L2, ITGAE, OR1S2, TMEM163, COQ4, RND1, KRT14, CEACAM16, ETF1, KRTAP12-4, DDX54,
XTBD1, TRUB2, F9, HYKK, EML2, TNNI2, PRELP, PRMT6, ZNF749, MYOC, THBS3, DPP4, SUCLG2, PLAAT4, ZNG1C, SIRPG, MS4A1, SCGB1D4, ZNHIT2, TMEM8B, CACNA1D, PPBP, MOCS1, LCE1E, NR0B2,
ERVW-1, RNF175, BPNT1, AQP9, KRTAP19-7, PRKAB2, RAET1L, PRRG3, XKRX, RAB7A, PRAMEF6, TBC1D3K, TBC1D3E, TRIM27, COX8A, AKAIN1, SSU72L2, SSU72L4, OR51A2, CTSK, SVOPL, ATF6B, SLC14A1, ATP2A1, ZFP82,
PRAMEF4, NECAB2, LILRA1, ZMAT3, MCEMP1, ATP13A1, MINAR2, NHSL3, KRTAP2-3, IFNA21, HMHB1, SERINC4, DEFB119, PIK3R6, KRTAP13-1, NOL4, NUBPL, FLT3LG, RNF113B, BLNK, MYOCD, SLC22A1, IFNA13, SLC7A13, NPIPA8,
CDH23, DAPL1, MAMLD1, GNL3L, CH25H, ENDOU, TMEM107, CEACAM19, MAN2B1, UBR1, NRSN2, FGF6, VEGFA, LUZP2, DAB2IP, SHCBP1, TMEM177, WDR83, FAM3D, DDX18, NNAT, GARS1, H2AC19, OR1R1, EVI2A,
MYADM, PRR23B, NOX5, GLYATL1, SLC16A4, OR51G1, NKRF, TMEM234, GGACT, IL38, ACER1, HSFX2, UNC5B, ATP7A, SCGB1C2, CALU, RGS5, PNO1, EIF5AL1, RIPPLY1, OR51S1, SAMD7, LOC102724652, STAT5A, SERPINA9,
C2CD4A, RNASET2, PGK1, BPIFB4, HAGHL, NMT1, ATAT1, SPTBN5, MCIDAS, TIGAR, POU3F3, CIB4, XPO6, ARSK, PKN2, KCNIP3, ANKRD34A, VAMP7, LZTFL1, CACNA1F, ENTHD1, GNL1, ALG1L2, LYRM2, NTRK1,
GGT6, CCR9, DLC1, CYP2S1, LRRC73, SH3BP1, TRIM32, TFF2, SPEM1, BZW1, MYO5C, RUBCN, SKIC3, TRAPPC14, TOGARAM2, ARTN, AGXT, TRIM7, NLGN4X, NCR3, KLHDC8A, DEFA6, PIDD1, RNASEH2A, HERC6,
SUPT4H1, CHRNA2, HRCT1, TEKT1, ZNF426, RFC5, MEFV, CXCR1, LAYN, TESPA1, TSKU, HDAC10, RFPL1, AKR1B10, ZNF385A, C5AR2, TANK, TFDP2, REEP4, ANKRD1, OR5AC2, TSSK1B, BTBD16, RNASE7, CENPK,
DHX34, VCX, CBY3, OR6A2, OR4C12, PPWD1, GIMAP4, NEU2, CHGA, FOLR3, CYP2A13, MC4R, MAS1L, MBNL2, P2RY4, OAS2, PTPRF, LTBP3, TAB2, MYH14, VCX3B, SOCS5, METAP1, OR5M8, OTOF,
EEF1AKMT4-ECE2, SELENOP, TEX44, GPR15LG, TMEM238L, MIURF, KRTAP2-2, PLA2G2E, KRTAP10-7, DCTN2, IGSF6, NFATC4, F2RL2, WFDC9, PXMP4, MAGEA11, PRSS54, KIF4A, KMO, OR1J1, NOL12, KRTAP9-1, SNX19, PGM2L1, METTL14,
CD180, RAPGEFL1, DEFB124, ADAMTSL4, CYP4F12, NDUFA1, SPRR1A, CASP8, OR2S2, SLC26A3, SACK1A, FAM167A, ABCC8, RNF14, CFHR3, SLC22A11, RNASE4, TRIM65, RNF113A, RASAL1, CYYR1, GINS3, DDTL, TASL, CCDC163,
H2AB2, AP5B1, KDM4D, LPAR3, CWC15, ARFGAP2, EIF2A, FOXI2, PDE4B, CRYBG2, SKIC8, POMT1, TSR1, RPS6KB1, ANKRD60, SULF2, TUBD1, KRTAP12-3, MZF1, GALR2, SHPK, SIGLEC9, PNPLA5, MYH9, FAIM2,
CHCHD6, CCDC184, TCP11X1, SLC47A1, PTGIS, CCDC74B, PRSS8, PHYHIP, ARHGAP25, TRMT2A, ZMYND10, PMEPA1, POTEJ, RNF148, EIF3A, MSANTD1, HUNK, RBX1, MAGEC1, NEUROD4, COTL1, INTS2, LUZP4, NMNAT2, LGI2,
SFXN5, DENND5A, DPEP2, ZDHHC2, OGDHL, VTA1, MTCL3, SLC22A17, GOLGA6L2, MMGT1, CASP14, SH2B3, TBC1D7, DOK3, CSGALNACT2, APOBEC3G, GPX5, BEND5, COPS9, SPEM2, ZNF593OS, SAMTOR, TMEM278, ALPL, TSPY2,
SLC25A30, LGALS12, PLCD4, IDI2, PDPN, YWHAQ, CPA1, HDGF, MRPL11, DNTT, PPIAL4E, BUB1, WFDC5, ADNP2, ZNF548, CXCR2, AVPI1, CCL24, PWWP2A, UBE2D2, GPATCH2L, ELANE, CSF3R, GLRA1, PPP1R3G,
SSX5, GNB1, PXDN, AREG, LCK, UTRN, PLEKHM1, S100A8, GMNN, NAA10, RFPL2, ORAI1, SH3BGRL2, ZNF44, MATK, CCL5, TMF1, SGPP1, NRAS, GPR158, LILRA5, POMK, PTP4A3, CXCL11, SNRK,
ZNF25, EXOC3L1, GSR, SAMD15, MROH5, KCND3, ARMC3, IQCF3, UTF1, RIMOC1, C4B, SPRYD3, ZFHX3, PPIB, TM7SF3, OR52L1, LYZL1, PIAS1, RNF141, ANPEP, NLRP4, ZNF774, TMEM87A, OR6B2, IL23A,
ITIH6, OR2B11, NFU1, ISCU, GIMAP6, DCUN1D4, C4A, TTC39A, CHAMP1, ARHGEF7, CAMKV, ZNF852, CCDC125, IDS, FAM228A, TTK, H2BW2, DLGAP3, RIIAD1, ESPNL, POMT2, LYPD4, CTSW, SIGLEC11, EPOR,
ZNF33B, SCGB1D1, CDYL, USB1, PAGE1, SLC11A1, CDHR4, DCLK1, DSN1, PAMR1, TMEM132B, MRPL39, LIN28A, VAPA, PRPF6, PRAM1, AK2, ENDOD1, PABPC1L, CD8A, FOXP3, LHB, SLC19A1, GNB3, SERPINC1,
SLC35E4, CIRBP, FXYD2, ZNF485, GJB7, TMEM127, FBLN2, SEC13, NPRL2, FANCD2, TLX2, COL8A1, DCUN1D3, CLEC19A, RAB17, ECSCR, EPAS1, ROBO4, NAB2, ADCYAP1R1, LDHD, IRF5, ERI2, CD48, HAP1,
SSBP3, EID2, SF3A3, CFTR, VWCE, DTD1, BDKRB2, LELP1, BGN, GET3, MCUB, MINDY4, TAFA5, PLPP7, CCDC197, SPMIP6, ITGA9, NR1D1, NACC2, SYT2, MAP1B, IFT43, HPCA, CHMP6, POTEM,
OR4D5, UBA6, PRPH2, FCRLB, MC3R, GOLGB1, ARHGEF37, STIM1, MLIP, WBP1, DSE, SEC14L4, SOD3, SERPINA6, HCK, ENTPD1, SUCNR1, SLC6A13, TMEM68, TMEM67, SLC7A9, RCOR2, STK16, RAD51AP2, LCE6A,
TASP1, GLB1, IL13RA1, LALBA, CLPP, INS-IGF2, LPAR6, LPAR5, NR2E3, USP17L2, USP17L7, USP17L8, POTEH, LRRC74A, NAPRT, SULT1C3, BCAS1, CD8B, GALNT12, ARL6IP4, MAVS, PTPN4, GEMIN8, SSX7, SSX2,
SSX3, FAF2, PPP1R12A, PFN1, IL32, DDX56, DNAH9, GPR17, TCF15, PSEN2, SLC25A22, GLB1L, CD38, DCTPP1, CYSRT1, EMC7, KRTAP5-2, S100A7A, SPACA4, ZAP70, PGBD4, ATG16L1, LRRC63, S100A6, CELA1,
KCNE5, RAB26, MS4A15, ATF3, INS, TRPV5, FAM221B, TCAF1, TRIM73, OR51D1, RALGAPA2, GPR20, CCT3, MED12, UCN2, STEAP1B, FAM3A, OSBPL6, SLC25A47, SLC25A48, P4HA1, RIMBP2, MBLAC2, IFT74, TRIM16,
ADAMTS7, ABCC3, PTMS, SERPINH1, CCDC110, PIGF, ZDHHC15, DEFB1, SNX20, SERTAD4, FAM124B, SH3PXD2A, PPIL3, TLR9, COG7, SEMA3B, SAA4, ARPC2, CNTRL, TMEM114, LTF, TRMT1L, PRPF38A, HTR3A, THBS1,
MYL10, ASB8, SNRNP35, TRIM38, IKBIP, EDARADD, HTRA1, PEA15, LIN9, LCE3D, SULT1B1, NCBP3, GPAT3, NIBAN3, PRXL2C, CLBA1, CLTRN, ZNG1F, RAMACL, CIMIP7, OGFR, CALM1, DMRTB1, MYDGF, TRIML1,
ETV3L, PCDH20, KRT35, GPC5, GPR61, VAV1, AGAP4, CHI3L1, PRIM1, RASGRP4, CCDC183, FAM209A, ZNF219, SLC6A12, OR11L1, EREG, CCM2, NEK3, CCDC7, DYTN, MPV17, TSACC, TBCEL, UBD, FGF17,
PM20D1, ADRA1D, POU5F2, THY1, BANF2, SNX18, DCST1, ADAMTS19, KRTAP13-3, NDUFB8, TRIM49D2, TERF1, DBNL, MUC21, PER2, TRA2A, ARSI, NFKBIL1, TNFAIP1, UCN3, LRPPRC, ZNF100, TRAFD1, RCSD1, HADHA,
SLC25A42, MFF, SERPINE3, TRIM11, HAVCR2, SCN2A, MPEG1, ADAMTS4, CDH5, NEXN, RNF216, RRN3, ZMAT2, MECP2, PTTG2, KIAA0232, COX7C, ITK, AKR1D1, KCNG4, OR2Y1, SH3PXD2B, ULBP1, SUMO2, CBFB,
TSPO, SLC12A5, LRRCC1, CLDN20, CPAMD8, TSPO2, RMND5B, ABHD11, GPR87, LGSN, TNPO2, OR10X1, SRP72, SPATA31C2, AMY1B, EMID1, LTB4R2, PARVA, ST6GALNAC4, RAG2, PRPSAP2, MIDEAS, VSIR, CRPPA, MICOS10,
ABRAXAS1, FREY1, LINC02854, TEX51, CIMIP4, SCYGR2, TMEM276-ZFTRAF1, KRTAP1-3, LGALS14, PRSS37, SRSF11, LRRC17, NANOGP8, OR5W2, GJE1, RNF111, LRRC40, ZNF816-ZNF321P, FUT1, APCDD1L, NTNG2, TNMD, CDC14A, POPDC3, SMTN,
DGKD, FAM216B, CD74, MYOM1, KCNMB3, PLIN3, EGFL7, CFHR4, ATP13A3, OR10AD1, TXLNG, TRIM62, SASH3, PNPLA8, CYP4F3, OR52R1, POLG2, EEF1AKMT3, TMEM273, LRRC8C-DT, SPMAP2L, DHDDS, PTMA, FAM124A, CDO1,
STARD9, RBKS, PCBD2, CROCC, ABLIM3, PAQR9, SLC25A40, CHST5, ZNF8, POC1B-GALNT4, FNDC1, UBE2D3, DIABLO, ZBED1, DHRSX, SENP6, ZBTB45, SERPINE2, NR3C2, SLC6A18, IFRD2, PAK1IP1, PRPSAP1, ASDURF, CFAP126,
SKIL, TMEM185B, POLN, TMED8, FAM8A1, KPNA4, ZC3H8, MMADHC, CHD1L, FERD3L, PTGER3, HAUS3, EFNA4, QRFPR, AMBRA1, MDH2, KITLG, IGFBPL1, CISD2, MBD4, FAM43B, L2HGDH, HIVEP3, ZNF443, DUSP6,
KIAA0040, MRTFA, DMAC2L, EFNA4-EFNA3, RAD9A, SLC47A2, PLEKHH3, DPH6, STK36, PHYHIPL, ANKRD12, RNF103-CHMP3, PMF1-BGLAP, RPS15A, FAM180A, RNF25, GPR37, NTMT2, SLC18A2, SMPD4, UNKL, DEFA1B, DEFA1, ITGB2, MKNK1,
MOB3C, MRPL13, GPN3, TEKT4, CCDC185, COX6A2, HMGCS2, TIGD7, TPGS1, NCAPG2, BANK1, ARFGEF1, ABHD6, BATF2, MFNG, MAGEA12, SMG6, MMP19, SNX14, EIF2S1, EMC6, NCR2, SLC35B2, ZNF343, PNMA6A,
TNFRSF6B, ATP6V1D, TNFRSF18, ZIC1, ZNF570, FBXW11, PTPRN2, ZNF682, CSAG1, APOBEC3D, MOSPD2, RIPK4, COQ8B, BLTP2, ETHE1, SMPD1, PCSK7, CISH, MAPKAPK2, KCNN3, RAB5C, SNAPC5, KDM8, YRDC, SERINC3,
LCN2, SLURP1, CCDC154, KRT7, KLHL27, ABHD17A, ABHD17B, TSPAN31, PRSS50, DNAJC22, PLOD1, PIK3C2B, ARMCX1, TRAPPC2L, CAPZB, SLC38A10, ZC3HAV1L, CKAP2L, ACAP2, GALT, ABCA7, REPIN1, PRKAA1, SEC24C, TTLL9,
NOTUM, ZNF790, SGK3, RBM4, SIGLEC6, DUSP15, LIX1L, MICALL2, GAA, IMPA1, PEMT, ZSCAN5A, MED27, ZNF287, SNRPE, KCNC4, SLC25A12, DMTF1, MAX, PRSS16, DEPDC5, ZNF778, RANBP3, TCF20, MTMR12,
PPP1R16B, STARD7, MSH5, IQGAP1, ASB2, RSU1, LINGO3, ESS2, LOC107987479, CIBAR2, RAB4A-AS1, GSDMD, SYT4, PPP1R13L, POU4F1, MYLK3, TPSAB1, LRRC3, P2RX6, ZDHHC20, SLC29A1, MRPS16, CRTAC1, SYNE4, CLIC6,
HLTF, CABP2, NBPF1, POTEC, XYLT2, BARD1, NFRKB, FEM1C, CENPM, TMEM39A, GABARAP, DNAAF3, BRPF3, KCNE4, SENP1, SIGLEC5, SYCP3, CCRL2, ABCC2, TCP11L2, CPNE4, ZNF439, PCDHB11, CYB561A3, DEFB104B,
MYO18B, ZNF350, SYT15, CMIP, CWF19L1, RBL1, ZNF529, POLR1G, ARHGAP45, TENT5B, SMIM45, CEP15, SSB, CTNNA3, KRT4, GABRD, TMSB15B, HPDL, TRIM35, LRGUK, CENPC, PTK2B, ZBTB20, TWNK, SEZ6L,
GOLGA8R, GOLGA8O, GPR148, SLC7A6, MYADML2, AIF1, TCAP, SLC17A8, EPHA10, SIRPD, IL3RA, THBD, PCDH10, SEC14L3, NUP153, FOXRED1, APOC1, NPFFR1, PLAT, CTNNBIP1, GAL3ST1, TRIP6, FBXL5, PKLR, TWF2,
OR2V1, LCE2C, LCE2B, ATP6V0B, TRPM2, CD80, SLC51A, PADI4, WDR24, CD33, FXYD4, STEAP3, NECAP2, MCOLN1, RTN4R, SYNGR3, FSCN2, TYW1B, RPLP2, BOLA2B, CILP, PDIA2, ANKRD29, CD1E, CD99,
CD93, CAMK1, TIMCC, ZDHHC19, SERTAD2, IL6, CACNG4, ZMPSTE24, SPATA25, MYZAP, TBCE, AVPR1B, SELENON, RSKR, SPATA31F1, SLC61A1, TTC22, PDSS2, NKAIN1, ARHGAP40, GLT8D2, MRGPRG, FAT3, CKMT1A, CKMT1B,
SLC38A7, FXR2, SLC4A5, RCE1, SLC22A23, ALKBH2, SHISA4, APOC3, PRKD1, MRGPRE, CLIC1, GRIA3, MUC5AC, PDCD4, F13A1, EIF3G, ANKRD2, TK1, PTPN5, INPP5B, GPRC5C, GALNT9, HELZ2, IGFN1, PRSS22,
CIZ1, TNFSF9, MDH1B, SLC37A4, WNT8B, ZNF692, SMIM7, OR52B4, PAM16, ETFB, DEFB121, NCKAP1L, BIRC7, SLC39A1, PRTG, TUBB6, COPRS, ARHGAP31, SLC15A1, EPB41, ZNF814, HOMER2, NEK10, MYO7A, GOLGA2,
ENPP5, KRTAP10-10, PIGQ, PITPNM1, RAB42, MAGEB5, OR7C2, BBS5, ARF1, ARHGAP9, TAB1, OR1N1, MTMR4, NHLRC4, COG2, CLSTN1, CCR7, SAA2, KRTAP6-2, ABHD15, IL7R, HCFC2, OR7D2, RPS27A, LAMA2,
FASTKD5, FASTKD2, NTHL1, TIA1, CDV3, RACK1, XAGE1A, DENND10, MYL11, INSYN2B, H2BC11, H2BC12L, SMIM44, NHERF4, FAM236C, COXFA4, TRHR, ITGA2B, CT45A7, NACC1, WNT3, BCL3, GPR142, LDLRAD2, NUP62,
CTSB, AFF2, NR6A1, PYGO2, CHCHD3, SIGLEC14, DMRT2, FCRL1, HTR1B, AVIL, CFAP47, KLK4, ZNF83, CHI3L2, DRD2, SPATA2, RPL5, RNASE12, DNAJC18, CDHR5, FTH1, ARL4A, TCTN3, LHFPL3, SERPINB12,
UBQLN2, CERS6, MZT2B, ERICH4, CLIC4, CASS4, ZMYND15, HSPB7, PRAME, USP37, SAAL1, LCE2A, AKTIP, CLCA4, DMRTC1, LRRC30, GLMP, TGM3, ZNF407, NPEPPS, EEF1B2, RDH16, ZNF891, METTL13, OR5A2,
HOXB7, DZIP3, SLC27A1, NKD2, HACD4, HMG20B, S100A9, PLK4, CRIP3, ERP44, OR52B2, KHDC3L, GANAB, PPP2R3B, PNKD, RDH14, HPGD, PARM1, TSC22D3, FGFR4, CA8, PGAP2, CROT, GABRA5, NOL6,
PRX, FETUB, CACNA1B, AZGP1, EBAG9, EPS8L3, NXPH1, LYPD6B, ADO, HEATR9, ZNF747, ZNF10, ABCC4, LDHA, FAM90A26, GJA5, PIGV, NDUFS1, PTER, PYCR1, CTBS, GGT7, LTBP1, EDAR, AMHR2,
POLR2I, MSX1, SGK1, ZNF630, GPR180, PIK3AP1, GUCY1A2, IWS1, DMKN, OR2D2, FAM47E-STBD1, PILRB, HSPA12B, DDIAS, ACSL1, ANO2, SMLR1, CEACAM4, ELOVL3, RAD18, UNC93A, ETFDH, SPOUT1, PRORP, TSPOAP1,
PALS2, WDR97, TEKTIP1, DEFB131B, CFAP95, CSP2, WASL-DT, CIMIP2B, SRBD1, DDIT3, PLA2G6, KRTAP1-5, DCTN4, SLCO2B1, KLK9, IGF2, SLC22A24, MCCD1, SNX30, DNAJC15, COL21A1, OR6C75, ZHX1, GABRP, ARMCX3,
ATL3, ZFYVE19, METTL18, ERAP2, MPP7, HMGN4, GMFB, ZNF518A, GNAT1, SWI5, SGPP2, SRFBP1, UQCRC1, P2RY1, PIK3CA, SMARCA5, LEF1, PLCB2, ST3GAL2, PCMTD1, RNF181, CMA1, GARIN4, KPLCE, KRTAP1-1,
SEC14L6, SCX, ITM2C, RESP18, CEP350, OR10G6, CACNG8, CENPQ, MMP27, ZNF185, WNK1, RAET1G, OR4N4, CLDN1, UGT2A3, MMUT, PLPPR5, CATSPERE, OR4N4C, FATE1, DNAJB8, BCR, COA6, ATG10, EID1

Link: https://ncbi.nlm.nih.gov/gene/9464
